Disease: GM1 gangliosidosis type 3
Species: Danio rerio
Database: Alliance of Genome Resources disease annotations
Description: A GM1 gangliosidosis that is characterized by neurodegeneration and mild skeletal changes and with age at onset ranges from 3 to 30 years.
Identifier: DOID:0080489
Synonyms: adult GM1 gangliosidosis; adult-onset GM1 gangliosidosis; Gangliosidosis, Generalized GM1, Adult Type; Gangliosidosis, Generalized GM1, Chronic Type; Gangliosidosis, Generalized GM1, Type 3; Gangliosidosis, Generalized GM1, Type III
Parent terms: is a GM1 gangliosidosis
Evidence codes: IEA electronic annotation

Associated genes (1):
- glb1 (galactosidase, beta 1): implicated via orthology, IEA based on GLB1 (Hsa)
